# cell cortex of non-growing cell tip

Organism: Aspergillus nidulans FGSC A4
Source: Gene Ontology annotations
Aspect: cellular component
Evidence codes: IEA electronic annotation

The region directly beneath the plasma membrane at the cell tip at which no growth takes place.

Genes annotated directly (1):
- kin1 (protein kin1): is active in, IEA

Identifier: GO:0140472
Parent terms: is a cell cortex of cell tip; part of non-growing cell tip
